Organism: Mus musculus
Source: miEAA, NPInter mature

microRNAs (10):
- mmu-miR-330-5p
- mmu-miR-384-3p
- mmu-miR-216a-5p
- mmu-miR-205-5p
- mmu-miR-106a-5p
- mmu-miR-377-3p
- mmu-miR-146a-5p
- mmu-miR-216b-5p
- mmu-miR-342-3p
- mmu-miR-326-3p

microRNA set: NONMMUG015648
